GO term: intestinal folate absorption
Species: Mus musculus
Database: Gene Ontology annotations
Description: Uptake of folic into the blood by absorption from the small intestine.
Identifier: GO:0098829
Parent terms: is a intestinal absorption
Aspect: biological process
Evidence codes: IEA electronic annotation

Genes annotated directly (1):
- Folh1 (folate hydrolase 1): involved in, IEA
